Organism: Mus musculus
Source: singleCellBase
Tissue: Prostate

Markers, PMID 32807988 (3):
- Cdh5 (cadherin 5)
- Kdr (kinase insert domain protein receptor)
- Pecam1 (platelet/endothelial cell adhesion molecule 1)

Cell type: Endothelial cells, Prostate
Papers: Single-cell transcriptomics identifies a distinct luminal progenitor cell type in distal prostate invagination tips
